flavin adenine dinucleotide binding
Homo sapiens, miEAA, miRPathDB GO Molecular function mature

microRNAs (1):
- hsa-miR-99a-5p
